# Golgi cis cisterna membrane

Organism: Xenopus tropicalis
Source: Gene Ontology annotations
Aspect: cellular component
Evidence codes: IBA biological aspect of ancestor; ISS sequence or structural similarity

The lipid bilayer surrounding any of the thin, flattened compartments that form the cis portion of the Golgi complex.

Genes annotated directly (2):
- slc30a5 (solute carrier family 30 (zinc transporter), member 5): located in, ISS | is active in, IBA
- slc30a7 (solute carrier family 30 (zinc transporter), member 7): located in, ISS | is active in, IBA

Identifier: GO:1990674
Synonyms: cis-Golgi cisterna membrane; Golgi apparatus cis cisterna membrane
Parent terms: is a Golgi cisterna membrane; part of Golgi cis cisterna
